Organism: Homo sapiens
Source: miEAA, miRTarBase mature

microRNAs (5):
hsa-miR-4768-3p, hsa-miR-665, hsa-miR-3977, hsa-miR-103a-2-5p, hsa-miR-409-3p

microRNA set: MTMR7
